# regulation of polarized epithelial cell differentiation

Organism: Drosophila melanogaster
Source: Gene Ontology annotations
Aspect: biological process
Evidence codes: IMP mutant phenotype

Any process that modulates the frequency, rate or extent of polarized epithelial cell differentiation.

Genes annotated directly (2):
- aPKC (atypical protein kinase C): involved in, IMP PMID:26455305
- par-1 (par-1): involved in, IMP PMID:26455305

Identifier: GO:0030860
Parent terms: is a regulation of epithelial cell differentiation; is a regulation of animal organ morphogenesis
Regulates: regulates polarized epithelial cell differentiation
